Compound: PD091717
Species: Homo sapiens
Database: Probes & Drugs

Targets (4):
- ADORA3 (adenosine A3 receptor): cellular pActivity 4.52
- ADORA2B (adenosine A2b receptor): cellular pActivity 8.78
- ADORA1 (adenosine A1 receptor): biochemical pActivity 6.56; cellular pActivity 5.58
- ADORA2A (adenosine A2a receptor): biochemical pActivity 5.77; cellular pActivity 6.51
